Diseases associated with glycosaminoglycan metabolism
Homo sapiens, Harmonizome dataset Reactome Pathways 2024

Link: https://reactome.org/PathwayBrowser/#/R-HSA-3560782
Set type: pathway
Association: protein-pathway associations from curated pathways
Measurement: association by literature curation

Genes (41):
- ACAN (aggrecan)
- AGRN (agrin)
- B3GALT6 (beta-1,3-galactosyltransferase 6)
- B3GAT3 (beta-1,3-glucuronyltransferase 3)
- B4GALT1 (beta-1,4-galactosyltransferase 1)
- B4GALT7 (beta-1,4-galactosyltransferase 7)
- BCAN (brevican)
- BGN (biglycan)
- CHST14 (carbohydrate sulfotransferase 14)
- CHST3 (carbohydrate sulfotransferase 3)
- CHST6 (carbohydrate sulfotransferase 6)
- CHSY1 (chondroitin sulfate synthase 1)
- CSPG4 (chondroitin sulfate proteoglycan 4)
- CSPG5 (chondroitin sulfate proteoglycan 5)
- DCN (decorin)
- EXT1 (exostosin glycosyltransferase 1)
- EXT2 (exostosin glycosyltransferase 2)
- FMOD (fibromodulin)
- GPC1 (glypican 1)
- GPC2 (glypican 2)
- GPC3 (glypican 3)
- GPC4 (glypican 4)
- GPC5 (glypican 5)
- GPC6 (glypican 6)
- HEXA (hexosaminidase subunit alpha)
- HEXB (hexosaminidase subunit beta)
- HSPG2 (heparan sulfate proteoglycan 2)
- KERA (keratocan)
- LUM (lumican)
- NCAN (neurocan)
- OGN (osteoglycin)
- OMD (osteomodulin)
- PAPSS2 (3'-phosphoadenosine 5'-phosphosulfate synthase 2)
- PRELP (proline and arginine rich end leucine rich repeat protein)
- SDC1 (syndecan 1)
- SDC2 (syndecan 2)
- SDC3 (syndecan 3)
- SDC4 (syndecan 4)
- SLC26A2 (solute carrier family 26 member 2)
- ST3GAL3 (ST3 beta-galactoside alpha-2,3-sialyltransferase 3)
- VCAN (versican)
